ribonuclease III activity
Macaca mulatta, Gene Ontology annotations

Catalysis of the endonucleolytic cleavage of RNA with 5'-phosphomonoesters and 3'-OH termini; makes two staggered cuts in both strands of dsRNA, leaving a 3' overhang of 2 nt.

Identifier: GO:0004525
Parent terms: is a RNA endonuclease activity producing 5'-phosphomonoesters, hydrolytic mechanism; is a double-stranded RNA-specific ribonuclease activity
Aspect: molecular function
Evidence codes: IBA biological aspect of ancestor; IEA electronic annotation

Genes annotated directly (3):
- DICER1 (dicer 1, ribonuclease III): enables, IEA; IBA
- DROSHA (drosha ribonuclease III): enables, IEA; IBA
- MRPL44 (mitochondrial ribosomal protein L44): enables, IEA
